# TG(20:2n6/14:1(9Z)/22:2(13Z,16Z))

Organism: Homo sapiens
Source: Harmonizome dataset HMDB Metabolites of Enzymes
Set type: metabolite
Association: protein-metabolite associations by manual literature curation
Measurement: association by literature curation

Genes (34):
APOA1, APOA4, APOA5, APOB, APOC3, APOE, CD36, CEL, CES1, CETP, CPT1A, CPT1B, CPT2, DGAT1, DGAT2, LIPA, LIPC, LIPE, LIPF, LIPG, LPL, MGLL, MOGAT1, MOGAT2, MOGAT3,
MTTP, P4HB, PLB1, PNLIP, PNLIPRP1, PNLIPRP2, PNPLA3, PNPLA4, SLC27A1

Link: http://www.hmdb.ca/metabolites/HMDB53358
